# Dnajc9

Organism: Mus musculus
Source: miEAA, miRTarBase mature

microRNAs (3):
- mmu-miR-223-3p
- mmu-miR-136-5p
- mmu-miR-301b-3p
